Organism: Homo sapiens
Source: GenCC gene-disease validity submissions

Genes (1):
- PSTPIP1 (proline-serine-threonine phosphatase interacting protein 1): strong (autosomal dominant, PanelApp Australia) PMID:11971877 PMID:34047005

Disease: hyperzincemia with functional zinc depletion
Identifier: MONDO:0011174
